Organism: Sus scrofa
Source: Gene Ontology annotations
Aspect: biological process
Evidence codes: IBA biological aspect of ancestor; IEA electronic annotation; ISS sequence or structural similarity

Genes annotated directly (7):
- PGLYRP2 (peptidoglycan recognition protein 2): involved in, IBA; IEA; ISS
- DMBT1 (deleted in malignant brain tumors 1): involved in, ISS
- DEFB4A (defensin, beta 1): involved in, ISS
- HMGB2 (high mobility group box 2): involved in, ISS; IEA
- CHGA (chromogranin A): involved in, IEA; ISS
- IL18 (interleukin 18): involved in, IEA; ISS
- MYD88 (MYD88 innate immune signal transduction adaptor): involved in, IBA; IEA; ISS

Genes annotated directly: involved in, IBA; IEA (4):
RNASE6, CPSF6, PGLYRP1, LOC100523177

Genes annotated directly: involved in, IBA (37):
- A0A287AWM1
- A0A287B046
- A0A5G2Q8T1
- A0A8W4FEE8
- ANG (angiogenin)
- GBP2 (guanylate binding protein 2, interferon-inducible)
- HAMP (hepcidin antimicrobial peptide)
- LALBA (lactalbumin alpha)
- LOC100155195 (guanylate-binding protein 7)
- LOC100523310 (guanylate-binding protein 6)
- LOC100523668 (guanylate-binding protein 2-like)
- LOC100626020 (ribonuclease 7)
- LOC102159373 (protegrin-1)
- LOC102161784 (guanylate-binding protein 6)
- LOC102163838 (non-secretory ribonuclease)
- LOC110255221
- LOC110258651
- LYZ (lysozyme)
- NPG1 (protegrin 1)
- NPG2
- NPG3
- NPG4 (protegrin 4)
- NPG5
- P12067
- P12069
- P15175
- P51524
- PGLYRP3 (peptidoglycan recognition protein 3)
- PMAP-23 (antibacterial protein)
- PMAP-36 (antibacterial peptide)
- PMAP37 (antibacterial peptide PMAP-37)
- PR39 (peptide antibiotic PR39)
- RNASE1 (ribonuclease A family member 1, pancreatic)
- RNASE10 (ribonuclease A family member 10 (inactive))
- RNASE12 (ribonuclease A family member 12 (inactive))
- RNASE4 (ribonuclease A family member 4)
- RNASE9 (ribonuclease A family member 9 (inactive))

Genes annotated directly: involved in, IEA (24):
- FCN2 (ficolin 2)
- LBP (lipopolysaccharide binding protein)
- PLA2G2A (phospholipase A2 group IIA)
- RARRES2 (retinoic acid receptor responder 2)
- ADAM17 (ADAM metallopeptidase domain 17)
- GSDMD (gasdermin D)
- FGR (FGR proto-oncogene, Src family tyrosine kinase)
- MPEG1 (macrophage expressed 1)
- SSC5D (scavenger receptor cysteine rich family member with 5 domains)
- PLA2G1B (phospholipase A2 group IB)
- IL12A (interleukin 12A)
- DROSHA (drosha ribonuclease III)
- ROMO1 (reactive oxygen species modulator 1)
- GPR15LG (G protein-coupled receptor 15 ligand)
- NLRP6 (NLR family pyrin domain containing 6)
- HAVCR2 (hepatitis A virus cellular receptor 2)
- IL7R (interleukin 7 receptor)
- IL17F (interleukin 17F)
- H2BC11 (H2B clustered histone 11)
- DEFB136 (defensin beta 136)
- LCE3B
- TLR2 (toll like receptor 2)
- DEFB128 (defensin beta 128)
- DEFB119 (defensin beta 119)

GO term: defense response to Gram-positive bacterium
Reactions triggered in response to the presence of a Gram-positive bacterium that act to protect the cell or organism.
Identifier: GO:0050830
Synonyms: defence response to Gram-positive bacteria; defence response to Gram-positive bacterium; defense response to Gram-positive bacteria
Parent terms: is a defense response to bacterium
